# tricarboxylic acid cycle

Organism: Dictyostelium discoideum
Source: Gene Ontology annotations
Aspect: biological process
Evidence codes: IBA biological aspect of ancestor; IC inferred by curator; IEA electronic annotation; ISS sequence or structural similarity

A nearly universal metabolic pathway in which the acetyl group of acetyl coenzyme A is effectively oxidized to two CO2 and four pairs of electrons are transferred to coenzymes. The acetyl group combines with oxaloacetate to form citrate, which undergoes successive transformations to isocitrate, 2-oxoglutarate, succinyl-CoA, succinate, fumarate, malate, and oxaloacetate again, thus completing the cycle. In eukaryotes the tricarboxylic acid is confined to the mitochondria. See also glyoxylate cycle.

Genes annotated directly (5):
- cshA (citrate synthase): involved in, IBA; IEA
- DDB_G0275311 (citrate synthase, mitochondrial): acts upstream of or within, IC | involved in, IEA; IBA
- gltA (citrate synthase): involved in, IBA; IEA
- scsA (GTP-specific succinyl-CoA synthetase alpha subunit): involved in, IBA; IEA
- sdhD (complex II, cytochrome b small subunit): acts upstream of or within, ISS | involved in, IBA

Genes annotated directly: involved in, IEA (4):
- DDB_G0287723 (hypothetical protein)
- sdhA (complex II, flavoprotein subunit)
- sdhB (complex II, iron-sulfur protein subunit)
- sdhC (complex II, cytochrome b560 subunit)

Genes annotated directly: involved in, IEA; IBA (7):
- aco2 (aconitase, mitochondrial)
- fumH (fumarate hydratase)
- idhA (isocitrate dehydrogenase (NAD+))
- idhB (isocitrate dehydrogenase (NAD+))
- odhB (2-oxoglutarate dehydrogenase E2 component)
- scsB (GTP-specific succinyl-CoA synthetase beta subunit)
- scsC (ATP-specific succinyl-CoA synthetase beta subunit)

Genes annotated directly: involved in, IBA (8):
- DDB_G0287281 (citrate synthase)
- DDB_G0293946 (DUF339 family protein)
- idhC (isocitrate dehydrogenase (NADP+))
- idhM (isocitrate dehydrogenase (NADP+))
- mdhA (malate dehydrogenase)
- mdhB (malate dehydrogenase)
- mdhC (malate dehydrogenase)
- ogdh (2-oxoglutarate dehydrogenase, E1 subunit)

Identifier: GO:0006099
Synonyms: citric acid cycle; Krebs cycle; oxidative TCA cycle; TCA cycle
Parent terms: is a primary metabolic process; part of aerobic respiration
